microRNA set: Fgfr2
Species: Mus musculus
Database: miEAA, miRTarBase mature

microRNAs (3):
mmu-miR-338-3p, mmu-miR-494-3p, mmu-miR-758-3p
